Gene list: DEFA5
Species: Homo sapiens
Database: Enrichr library BioPlex 2017
Set type: proteins that physically interact with the named protein or belong to its complex
Resource: http://bioplex.hms.harvard.edu/

Genes (61):
- ARHGAP19 (Rho GTPase activating protein 19)
- ATP6V1D (ATPase H+ transporting V1 subunit D)
- BCAR3 (BCAR3 adaptor protein, NSP family member)
- BMI1 (BMI1 proto-oncogene, polycomb ring finger)
- C1QL1 (complement C1q like 1)
- C1QL4 (complement C1q like 4)
- CD109 (CD109 molecule)
- CEP170B (centrosomal protein 170B)
- CILP2 (cartilage intermediate layer protein 2)
- CLSTN1 (calsyntenin 1)
- DNAAF2 (dynein axonemal assembly factor 2)
- EMILIN2 (elastin microfibril interfacer 2)
- EPHA6 (EPH receptor A6)
- FKBP14 (FKBP prolyl isomerase 14)
- FKBP7 (FKBP prolyl isomerase 7)
- FRAS1 (Fraser extracellular matrix complex subunit 1)
- FREM2 (FRAS1 related extracellular matrix 2)
- GALNT7 (polypeptide N-acetylgalactosaminyltransferase 7)
- GLCE (glucuronic acid epimerase)
- GSK3B (glycogen synthase kinase 3 beta)
- HS6ST1 (heparan sulfate 6-O-sulfotransferase 1)
- HSPA14 (heat shock protein family A (Hsp70) member 14)
- HTRA1 (HtrA serine peptidase 1)
- IP6K1 (inositol hexakisphosphate kinase 1)
- KLHDC10 (kelch domain containing 10)
- LOXL2 (lysyl oxidase like 2)
- LTBP1 (latent transforming growth factor beta binding protein 1)
- MCMBP (minichromosome maintenance complex binding protein)
- METRN (meteorin, glial cell differentiation regulator)
- METRNL (meteorin like, glial cell differentiation regulator)
- MICA (MHC class I polypeptide-related sequence A)
- NID1 (nidogen 1)
- NRP2 (neuropilin 2)
- NUDT19 (nudix hydrolase 19)
- PC (pyruvate carboxylase)
- PCDHB16 (protocadherin beta 16)
- PDF (peptide deformylase, mitochondrial)
- PIK3CA (phosphatidylinositol-4,5-bisphosphate 3-kinase catalytic subunit alpha)
- PIK3R1 (phosphoinositide-3-kinase regulatory subunit 1)
- PLXNA1 (plexin A1)
- PLXNA2 (plexin A2)
- PLXNB2 (plexin B2)
- PRADC1 (protease associated domain containing 1)
- PTPRK (protein tyrosine phosphatase receptor type K)
- QSOX1 (quiescin sulfhydryl oxidase 1)
- RDH13 (retinol dehydrogenase 13)
- RPL24 (ribosomal protein L24)
- RPS3 (ribosomal protein S3)
- SHLD2 (shieldin complex subunit 2)
- SULF2 (sulfatase 2)
- SUSD5 (sushi domain containing 5)
- TGFBR3 (transforming growth factor beta receptor 3)
- TMEM132A (transmembrane protein 132A)
- TMTC3 (transmembrane O-mannosyltransferase targeting cadherins 3)
- TUFM (Tu translation elongation factor, mitochondrial)
- UPF3B (UPF3B regulator of nonsense mediated mRNA decay)
- VIRMA (vir like m6A methyltransferase associated)
- WAPL (WAPL cohesin release factor)
- XAGE3 (X antigen family member 3)
- ZBTB33 (zinc finger and BTB domain containing 33)
- ZNF277 (zinc finger protein 277)
